MIRDAMETINIB
Homo sapiens, Harmonizome dataset DGIdb Drug Targets 2026

Link: https://dgidb.org/results?searchType=drug&searchTerms=MIRDAMETINIB
Set type: drug
Association: protein-drug associations by data aggregation and curation
Measurement: association by data aggregation

Genes (20):
DDX43 GNA11 GNAQ MAP2K5 MAP2K6 MAP2K3 MAP2K7 MAP2K2 MAP2K1 MAP2K4 NF1 NRAS BRAF HRAS KIT KRAS PIK3CA PTEN FLT3 TP53
